Organism: Homo sapiens
Source: Alliance of Genome Resources disease annotations
Evidence codes: IAGP association of genotype and phenotype; IEP expression pattern

Associated genes (3):
- ANXA1 (annexin A1): marker, IEP PMID:10331485
- CCL26 (C-C motif chemokine ligand 26): marker, IEP PMID:22206772
- FERMT1 (FERM domain containing kindlin 1): implicated, IAGP PMID:12668616

Further genes annotated to more specific terms (37):
- GSTM1 (glutathione S-transferase mu 1)
- LTA (lymphotoxin alpha)
- MMP9 (matrix metallopeptidase 9)
- FERMT3 (FERM domain containing kindlin 3)
- ITGA6 (integrin subunit alpha 6)
- MMP1 (matrix metallopeptidase 1)
- CD151 (CD151 molecule (Raph blood group))
- CD40LG (CD40 ligand)
- KLHL24 (kelch like family member 24)
- HLA-B (major histocompatibility complex, class I, B)
- VEGFA (vascular endothelial growth factor A)
- IGFBP3 (insulin like growth factor binding protein 3)
- LAMB3 (laminin subunit beta 3)
- CD8A (CD8 subunit alpha)
- ODC1 (ornithine decarboxylase 1)
- COL17A1 (collagen type XVII alpha 1 chain)
- ITGB4 (integrin subunit beta 4)
- LAMA3 (laminin subunit alpha 3)
- LAMC2 (laminin subunit gamma 2)
- CD40 (CD40 molecule)
- HLA-A (major histocompatibility complex, class I, A)
- DST (dystonin)
- CLU (clusterin)
- TNF (tumor necrosis factor)
- HR (HR lysine demethylase and nuclear receptor corepressor)
- GRIP1 (glutamate receptor interacting protein 1)
- NFKBIZ (NFKB inhibitor zeta)
- KRT14 (keratin 14)
- PLEC (plectin)
- HLA-DQB1 (major histocompatibility complex, class II, DQ beta 1)
- EXPH5 (exophilin 5)
- ELN (elastin)
- COL7A1 (collagen type VII alpha 1 chain)
- FERMT2 (FERM domain containing kindlin 2)
- DSP (desmoplakin)
- ITGA3 (integrin subunit alpha 3)
- KRT5 (keratin 5)

Disease: vesiculobullous skin disease
A bullous skin disease that is characterized by fluid filled blisters.
Identifier: DOID:2731
Synonyms: Vesicular Skin Disease; Vesicular Skin Diseases; Vesiculobullous Dermatoses; vesiculobullous skin diseases
Parent terms: is a bullous skin disease
Child terms with annotated genes: erythema multiforme (11); atrichia with papular lesions (2); epidermolysis bullosa (23); dermatitis herpetiformis (4); Blister (3)
